Organism: Mus musculus
Source: Enrichr library TRANSFAC and JASPAR PWMs
Set type: genes with a predicted binding motif of a transcription factor near the promoter
Resource: http://jaspar.genereg.net/html/DOWNLOAD/

Genes (1121):
1110004F10Rik, 1700008J07Rik, 1700013H16Rik, 1700018L02Rik, 1700020N01Rik, 1700045I19RIK, 1700056E22Rik, 1700065D16Rik, 1810024B03Rik, 2310079G19Rik, 2610203C22Rik, 3110021A11Rik, 3930402G23Rik, 4930526I15Rik, 6030468B19Rik, 9430060I03Rik, 9530002B09Rik, 9830107B12RIK, A330023F24Rik, A4gnt, Aard, Aatk, Abca2, Abcc9, Abhd11,
Abr, Abra, Abracl, Acaa1a, Acadvl, Ace, Acta1, Acy1, Adam7, Adamts13, Adap1, Adgrl4, Adnp, Adra1a, Afg3l2, Aftph, Agk, Agr2, AI118078, Aimp1, Aimp2, Akap8, Alcam, Alox8, Amdhd1,
Ang, Angptl7, Ankfy1, Ankrd53, Ankrd54, Ankrd55, Ano5, Apc, Apeh, Apobec2, Arhgap30, Arhgap31, Arhgap6, Arhgef10l, Arhgef39, Arl10, Arl11, Arl14, Arl5c, Arpp21, Art1, Ascc1, Ash2l, Atp10d, Atp13a4,
Atp2b2, Atp2c2, Atp6v0a1, Atp6v0a2, Atp6v1c1, Atp9a, Atpsckmt, AU018829, AU023871, Avp, AW554918, Azgp1, B230219D22Rik, B3galt1, B4galt2, Baiap2, BB014433, BC004004, BC017647, BC024479, BC024582, BC029214, Bend3, Bicd2, Birc5,
Bloc1s4, Bmp3, Bmpr2, Bphl, Bpifb3, Brinp3, Bspry, Btbd3, Btnl2, BY080835, C1qtnf4, C1qtnf6, C2cd2l, C5ar1, C85492, Cabcoco1, Cacna1c, Cacng7, Cacybp, Calm1, Caml, Capza1b, Card10, Caskin1, Casq1,
Cbfb, Cbr3, Cbx2, Ccdc102a, Ccdc121rt3, Ccdc163, Ccdc170, Ccdc175, Ccdc180, Ccdc192, Ccl12, Ccl28, Ccnq, Ccnyl1, Ccr6, Cct3, Cd177, Cd200r1, Cd22, Cd34, Cd86, Cdc34, Cdc42se1, Cdk17, Cdk3,
Cdx1, Cdx2, Ceacam18, Cemip, Cend1, Cenpw, Cers3, Ces1e, Cetn4, Cfap144, Cfap47, Cfap69, Cfap74, Cfh, Cfhr1, Cfl1, Cfl2, Chadl, Chchd3, Chpf2, Chrna5, Chrne, Cimap1b, Ciroz, Cisd1,
Clcc1, Clcnka, Cldn34b2, Clec2e, Clec2g, Clec2l, Clip4, Cln5, Cma2, CML3, Cmtm2b, Cnot2, Cnppd1, Cntn4, Col15a1, Col27a1, Col6a6, Commd4, Cops3, Cops7a, Coq5, Coro2b, Cox10, Cox14, Cox20,
Cox6a2, Cplane1, Cplane2, Cpne3, Cpvl, Creg1, Crem, Crip2, Cript, Crlf3, Csrnp1, Cst3, Cst5, Cstf2t, Ct55, Ctrb1, Ctsk, Ctsw, Cul5, Cwc27, Cwf19l2, Cxcl1, Cyb5rl, Cyfip1, Cym,
Cyp2d12, Cyp2j13, Cyp2s1, Cyp4a10, Cyp4f13, Cyria, D430041D05Rik, D4Ertd617e, Dad1, DBC1, Dcaf13, Dcakd, Dcst1, Dcun1d5, Ddah2, Ddx24, Ddx25, Ddx52, Dennd2a, Dennd5a, Dexi, Dgkb, Dgkq, Dglucy, Dhdh,
Dhrs7c, Dimt1, Dmrta2, Dnah1, Dnajc6, Dnajc9, Dnpep, Doc2b, Dock4, Dock6, Dok3, Dok5, Dpp6, Dtnb, Dubr, Duoxa1, Dync1i2, E130201H02Rik, E130317F20Rik, E2f2, E330012B07Rik, E430016F16Rik, Rho, Ebf1, Edem1,
Ednra, Eef2, Egfl7, Ehbp1l1, Eid3, Eif1ad6, Elane, Elf3, Emc4, Emcn, Endou, Endov, Epm2aip1, Epyc, Ercc3, Ercc6l, Ereg, Ergic3, Erich1, Esr1, Etnppl, Evl, Exoc3, F2rl3, F8,
Fa2h, Fam236f, Fam53a, Fam53b, Fanci, Fau, Fbxl17, Fbxo30, Fbxo6, Fbxw16, Fbxw19, Fcho2, Fem1al, Fetub, Fgfbp3, Fggy, Fig4, Flacc1, Fmod, Fn3krp, Fnta, Foxp1, Foxp2, Fpgs, Fpr-rs3,
Frs3, G6B, Gabpa, Gabra5, Gabrb2, Gabrg2, Galnt14, Galnt4, Galr3, Gan, Gas2l2, Gast, Gata3, Gatb, Gcsh, Gemin4, Gen1, Gfi1b, Ggta1, Gigyf1, Gimap5, Glipr1, Glis1, Glrx3, Gm10190,
Gm11544, Gm12669, Gm13238, Gm13363, Gm16367, Gm1943, Gm20554, Gm3428, Gm4013, Gm4841, Gm5087, Gm5127, Gm53, Gm6985, Gm8096, Gm826, Gnb3, Gngt2, Gnl1, Gpatch1, Gpatch2l, Gpc3, Gpr119, Gpr149, Gpr156,
Gpr19, Gprc6a, Grip1, Gstk1, Gtf2h5, Gtf3c6, Ngb, Guca2b, Gucy2f, Gypa, Gzmb, H1f5, H2al1k, H2bc4, H4c12, Havcr1, Hbb-bh2, Hcls1, Hdac7, Hectd2, Hhip, Hif1a, Hipk3, Hmbs, Hmcn1,
Hmgcl, Hnf4a, Hoxd9, Hprt1, Hrc, Hrh1, Hsd3b2, Hsd3b4, Hsph1, Htra1, Htra3, Hunk, Hyal3, Icam1, Icam2, Icosl, Ido1, Ifitm1, Ifna2, Ifng, Ifngr1, Ift74, Il17c, Il22ra2, Ildr1,
Immt, Inava, Ino80, Ino80e, Ints1, Ints9, Ip6k2, Iqcf6, Iqch, Irak3, Irak4, Irgc, Irs3, Isl2, Isoc1, Itga5, Itgb5, Kank3, Kansl1, Kat14, Kbtbd3, Kcna2, Kcnc1, Kcnd2, Kcnd3,
Kcnh8, Kcnk6, Kctd2, Kdm1b, Keg1, Khdc3, Kif13b, Kif4, Sco1, Klb, Klf14, Klhl15, Klra13-ps, Klrg1, Krabd3, Kremen1, Krr1, Krt222, Krt9, Krtap1-4, Krtap12-1, Krtap19-1, Krtap3-3, Krtap4-25, Lclat1,
Lcorl, Leprotl1, Lgals8, Lgals9, Limk2, Lix1, Llgl1, LOC100034739, LOC100233207, LOC100503248, Lpar2, Lpp, Lrig2, Lrp3, Lrpprc, Lrrc3c, Lrrc41, Lrrc56, Lrrc73, Lrrcc1, Lrrk2, Lrrn3, Lsm4, Lsm7, Ltbp1,
Ly6c1, Ly6d, Ly6m, Ly96, Lysmd4, Mab21l3, Maged2, Malat1, Man1c1, Man2b1, Map2k7, Map3k15, Map3k7, Map3k9, Map4k3, Masp1, Maz, Mbtd1, Mbtps2, Mc1r, Mc5r, Mcf2l, Mcpt9, Mcrip2, Med18,
Megf9, Mettl15, Mfap1b, Mfap2, Mgat4b, Mia2, Mical3, Micu3, Miip, Mir103-2, MIR1186B, Mir1190, Mir122, Mir1298, Mir153, Mir190b, Mir1952, Mir1961, Mir196a-2, Mir20b, Mir25, Mir27b, Mir2861, Mir297b, Mir3087,
Mir3097, Mir3101, Mir3106, Mir331, Mir467a-1, Mir467a-10, Mir467a-2, Mir467a-3, Mir467a-4, Mir467a-5, Mir467a-6, Mir467a-7, Mir467a-8, Mir467a-9, Mir495, Mir539, Mir669i, Mir674, Mir692-1, MIR715, Mir717, Mir7b, Mir873a, Mir874, Mir878,
Mirlet7c-1, Mlkl, Mlph, Mlycd, Mnd1-ps, Mob3b, Mgat1, Mon1a, Mon2, Mov10, Mpc1, Mphosph9, Mrfap1, Mrnip, Mrpl38, Mrps18b, Mrps21, Mrps24, Mrtfb, Mrto4, Ms4a15, Ms4a6c, Mthfs, Mtnr1a, Mttp,
Mvb12b, Mx2, Myb, Mycs, Myd88, Mydgf, Myh6, Myl1, Mylk2, Naaa, Nacc2, Nap1l1, Nap1l4, Napepld, Nars2, Nav1, Ncam1, Ncan, Nckipsd, Ndufa5, Neb, Nectin1, Neo1, Net1, Nfatc2ip,
Nfe2l3, Nfx1, Ngef, Nid2, Nipsnap2, Nkx2-3, Nlrp12, Nlrp4e, Nme6, Nopchap1, Npdc1, Nr6a1, Nsd3, Nsg1, Nsun2, Ntn4, Nubp1, Nubpl, Nudt9, Oat, Ociad2, Odad3, Odad4, Ogdh, Ogfr,
Oip5os1, Olig1, Omp, Or10a3n, Or10ag52, Or10al5, Or10d1b, Or10d5j, Or10g9b, Or10h28, Or10x4, Or11g7, Or11h4, Or12d12, Or12j2, Or12k5, Or13p10, Or1p1, Or1q1, Or2ad1, Or2ah1, Or2ak6, Or2b28, Or2c1, Or2d4,
Or2t1, Or2y1, Or2y1e, Or3a10, Or4a69, Or4c101, Or4c15b, Or4d1, Or4f62, Or4g17, Or4k36, Or4k42, Or51e2, Or51f1d, Or51l4, Or52e19b, Or52e2, Or56a3b, Or5ac23, Or5ak24, Or5al6, Or5an1b, Or5aq6, Or5d20, Or5k1,
Or5t16, Or5w11, Or6c205, Or6c208, Or6c5, Or6c66, Or6c68, Or6s1, Or7a38, Or7e165, Or7e177, Or7e178, Or8b37, Or8g36, Or8h10, Or8k37, Or8k41, Or9a2, Orm2, Oscp1, Otop3, Oxa1l, P2ry14, Pacsin2, Parp14,
Pate4, Pate6, Pax8, Pbsn, Pcdh19, Pcdhb1, Pcdhgb4, Pcgf6, Pclaf, Pcnx4, Pcyt1b, Pde4b, Pdpr, Pef1, Peli2, Pex11b, Pex5l, Pglyrp4, Pgm1, Phf13, Phospho1, Pidd1, Pigr, Pigyl, Pik3cg,
Pin1, Pitpnm1, Pkig, Pla2g2e, Plac8l1, Plagl2, Plcz1, Plek2, Plekha3, Plekhb2, Plxnb1, Pnkd, Poc1b, Polr1b, Polr3a, Pom121l2, Ppib, Ppid, Ppp1r26, Ppp2r5a, Ppp4r3a, Pram1, Pramel17, Pramel4, Pramel51,
Prdm1, Prelid3a, Prickle2, Prkacb, Prl, Prl3c1, Prl3d1, Prl7a2, Prl8a6, Prlhr, Prmt7, Prr33, Prrc1, Prss35, Cap1, Prtg, Prtn3, Psen1, Psmb4, Ptch1, Ptpn11, Ptprcap, Ptprd, Ptpro, Ptprr,
Pus3, Pwwp3b, Pzp2, R3hcc1l, R3hdm4, R3hdml, Rab3gap2, Rad17, Rad50, Ranbp3, Rap2c, Rasa2, Rasa4, Rasgrf2, Rbfox3, Rbl2, Rbm17, Rbm20, Rbm43, Rcl1, Reep5, Rfc5, Rffl, Rfpl4, Rfx6,
Ribc2, Rimkla, Rims2, Rlig1, Rn4.5s, Rnase4, Rnf10, Rnf144b, Rnf215, Rnu1b2, Rpgrip1l, Rpl27a, Rpl36, Rpn1, Rpp25, Rprd1a, Rps27a, Rps6kl1, Rpsa, Rsrp1, Rsu1, Rtca, Rtn4ip1, Rundc1, Ryr3,
Sac3d1, Sall3, Samt3, Sarnp, Sash3, Sat1, Satl1, Scara5, Cd36, Scarb1, Scarf1, Scgb2b2, Scrn2, Selenoh, Sema4a, Senp8, Serpina3j, Serpinb5, Serpinb9c, Setx, Sf3b6, Sfi1, Sfmbt1, Sfswap, Sfta2, Sgcg,
Sgk1, Sgk2, Sgms1, Sgsm1, Sh2d5, Sh3kbp1, Sh3tc2, Shcbp1l, Shisal1, Siglech, Ska3, Skic8, Skint5, Slbp, Slc13a2, Slc15a3, Slc16a12, Slc16a9, Slc17a6, Slc22a30, Slc23a1, Slc25a13, Slc25a35, Slc25a48, Slc25a5,
Slc25a53, Slc29a1, Slc2a12, Slc2a6, Slc33a1, Slc35a2, Slc35a3, Slc35e1, Slc35e4, Slc4a5, Slc52a3, Slc5a5, Slc66a2, Slc6a21, Slc7a11, Slf2, Smad9, Smco2, Smlr1, Smurf1, Snap29, Snap47, Snhg7, Snora20, Snord116,
Snord116l1, Snord116l2, Snord15b, Snord16a, Snord61, Snord7, Snord70, Snx11, Snx2, Socs2, Sort1, Sowaha, Sox1, Spaca7b, Spag7, Spdyaos, Spef1l, Speg, Spen, Spmip9, Sprr2h, Sptbn2, Mucl2, Sptlc1, Spz1, Srgn,
Srsf3, Srsf4, Ssmem1, Sspn, Sstr1, St14, St8sia5, Stambp, Stard7, Stimate, Stn1, Strada, Stx5a, Stxbp4, Sult1c2, Sun1, Supt4a, Supt6, Susd2, Syngr3, Syt17, Syt8, Sytl3, Taar8a, Tacc1,
Tacc3, Taf9, Taldo1, Tas2r113, Tbccd1, Tcaim, Tcea1, Tcf20, Tead1, Tektl1, Tex54, Tgfbrap1, Tgm1, Tgtp2, Themis, Thnsl1, Thrap3, Thumpd2, Tigd4, Tigit, Tlcd3b, Tm6sf1, Tmco4, Tmco5b, Tmem132b,
Tmem132d, Tmem145, Tmem164, Tmem170b, Tmem208, Tmem254, Tmem255b, Tmem44, Tmem63a, Tmem88, Tmprss11b, Tmprss15, Tmprss2, Tnfaip2, Tnfrsf21, Tnip2, Tnnt2, Tnrc6b, Tomm7, Tor1b, Tprg1l, Traf3ip2, Traf3ip3, Trappc12, Trat1,
Trdmt1, Trex1, Trim10, Trim75, Trmo, Trpm5, Tspan31, Tspyl5, Tsr1, Tssk4, Ttc22, Ttc33, Ttc5, Ttc8, Tubg1, Tubgcp3, Tusc1, Tut7, U2af2, Ubl4a, Ubp1, Uchl1, Uchl4, Ugt2b36, Ulbp1,
Unc13b, Upk2, Uprt, Ush2a, Usp14, Usp17lb, Usp17lc, Usp42, Utp15, Utrn, Vamp7, Vapb, Vmac, Vmn1r143, Vmn1r181, Vmn1r203, Vmn1r218, Vmn1r219, Vmn1r22, Vmn1r23, Vmn1r28, Vmn1r58, Vmn1r60, Vmn1r95, Vmn2r-ps54,
Vmn2r111, Vmn2r123, Vmn2r24, Vmn2r26, Vmn2r50, Vmn2r67, Vps13d, Vstm4, Wars1, Wasf3, Wbp1l, Wdr1, Wdr25, Wdtc1, Wfdc17, Wnt8b, Xirp2, Xkr7, Zbtb34, Zcchc2, Zdhhc20, Zdhhc23, Zdhhc4, Zdhhc7, Zfat,
Zfp157, Zfp236, Zfp322a, Zfp35, Zfp521, Zfp524, Zfp628, Zfp64, Zfp664, Zfp688, Zfp708, Zfp784, Zfp811, Zfp82, Zmat1, Zmym4, Znhit1, Zscan4d, Zxdc

Set: Nkx3-2 (mouse)
